microRNA set: thiolester hydrolase activity (GO:0016790)
Species: Homo sapiens
Database: miEAA, GO Annotations indirect mature

microRNAs (1):
hsa-miR-98-5p
